Gene set: positive regulation of insulin-like growth factor receptor signaling pathway
Species: Homo sapiens
Database: Harmonizome dataset GO Biological Process Annotations 2023
Description: Any process that increases the frequency, rate or extent of insulin-like growth factor receptor signaling. (Gene Ontology, GO_0043568)
Link: http://amigo.geneontology.org/amigo/term/GO_0043568
Set type: biological process
Association: gene-biological process associations from curated gene annotations
Measurement: association by literature curation

Genes (8):
MYORG, WNT1, GH1, GHRH, CDH3, GHRHR, IGF1, PHIP
